Relations of Homo sapiens KCNRG in MSigDB transcription factor motif sets, through Pathway Commons

KCNRG has its expression controlled by FOXA1; MIF; RFX1.